Organism: Homo sapiens
Source: Enrichr library Rummagene transcription factors
Set type: gene sets mined from supplementary tables of open-access papers
Resource: https://rummagene.com/

Genes (33):
- ANO7 (anoctamin 7)
- CDH13 (cadherin 13)
- COL4A2 (collagen type IV alpha 2 chain)
- CRNN (cornulin)
- CRYAA (crystallin alpha A)
- DDA1 (DET1 and DDB1 associated 1)
- GNB5 (G protein subunit beta 5)
- GPR174 (G protein-coupled receptor 174)
- GTF3C2 (general transcription factor IIIC subunit 2)
- INSR (insulin receptor)
- LRRC42 (leucine rich repeat containing 42)
- MMRN2 (multimerin 2)
- MOG (myelin oligodendrocyte glycoprotein)
- NUDT2 (nudix hydrolase 2)
- PDE6A (phosphodiesterase 6A)
- PNOC (prepronociceptin)
- POU2F3 (POU class 2 homeobox 3)
- RBBP9 (RB binding protein 9, serine hydrolase)
- RBFOX1 (RNA binding fox-1 homolog 1)
- RILP (Rab interacting lysosomal protein)
- RNASEH2C (ribonuclease H2 subunit C)
- RPS19 (ribosomal protein S19)
- SFMBT1 (Scm like with four mbt domains 1)
- SHC4 (SHC adaptor protein 4)
- TSC1 (TSC complex subunit 1)
- TXNIP (thioredoxin interacting protein)
- UBE2R2 (ubiquitin conjugating enzyme E2 R2)
- UGT2A1 (UDP glucuronosyltransferase family 2 member A1 complex locus)
- UPK3B (uroplakin 3B)
- USP39 (ubiquitin specific peptidase 39)
- WSB1 (WD repeat and SOCS box containing 1)
- ZNF449 (zinc finger protein 449)
- ZSCAN21 (zinc finger and SCAN domain containing 21)

Gene list: PMC3470785-NIHMS377161-supplement-3.pdf-472-EMX2 EMX2
Study: PMC3470785
